Organism: Canis lupus familiaris
Source: Gene Ontology annotations
Aspect: biological process
Evidence codes: IEA electronic annotation

Genes annotated directly (3):
- TUT7 (terminal uridylyl transferase 7): involved in, IEA
- TUT4 (terminal uridylyl transferase 4): involved in, IEA
- DDX17 (DEAD-box helicase 17): involved in, IEA

Further genes annotated to more specific terms (6):
DIS3L2 ELOB LIN28B LOC119876038 SND1 TENT2

GO term: miRNA metabolic process
The chemical reactions and pathways involving miRNA, microRNA, a class of single-stranded RNA molecules of about 21-23 nucleotides in length, which regulates gene expression.
Identifier: GO:0010586
Synonyms: microRNA metabolic process
Parent terms: is a RNA metabolic process
Child terms with annotated genes: miRNA catabolic process (7); miRNA transcription (1)
